GOBP_NEGATIVE_REGULATION_OF_TOR_SIGNALING
Homo sapiens, MSigDB 2026.2.Hs, GO biological process

negative regulation of TOR signaling

Exact source: GO:0032007

Members (79):
UBE2W TSC1 TBC1D7 STK11 FNIP2 RNF152 VHL PRKACA WDR24 UBR1 PELI1 RNF167 CRYBA1 SEH1L PRKAA2 AKT1S1 SESN2 SIRT1 SEC13 SH3BP4 UBE2N SAR1B PREX1 TIPE1 RPS6KA1
GSK3B ITFG2 FLCN USP7 PSENEN TBK1 SESN3 UBR2 ATXN3 AXIN1 NPC1 SZT2 DEPTOR MINAR1 MIRLET7F1 FNIP1 TULP3 ENDOG PDCD6 ATXN3L GSK3A YWHAG PREX2 ATM NPRL2
PRKAA1 MAPK3 OTUD7B GABARAP NLK MAPKAPK5 SESN1 BMAL1 TMEM127 DDIT4 CASTOR2 CASTOR1 DEPDC5 PRKACB UBE2D1 SPAAR STING1 MIOS CASTOR3P YWHAZ TSC2 UBE3A KPTN WDR59 KICS2
NPRL3 SAR1A RPS6KB1 EPM2A
